Organism: Homo sapiens
Source: PanglaoDB
Organ: Brain
Germ layer: Ectoderm

Canonical markers (7):
MEIS2, SLC17A6, SLC17A7, SLC17A8, SLC1A1, SLC1A2, SLC1A6

Other markers (3):
GLS GRIN1 GRIN2B

Cell type: Glutaminergic neurons
